specific granule membrane
Homo sapiens, Harmonizome dataset GO Cellular Component Annotations 2023

The lipid bilayer surrounding a specific granule, a granule with a membranous, tubular internal structure, found primarily in mature neutrophil cells. Most are released into the extracellular fluid. Specific granules contain lactoferrin, lysozyme, vitamin B12 binding protein and elastase. (Gene Ontology, GO_0035579)

Link: http://amigo.geneontology.org/amigo/term/GO:0035579
Set type: cellular component
Association: gene-cellular component associations from curated gene annotations
Measurement: association by literature curation

Genes (91):
HMOX2, SLC44A2, LAMTOR2, SLC27A2, ADGRG3, ITGAV, CD59, LILRA3, PLAU, CLEC12A, TMEM63A, PTPRJ, LAIR1, LAMTOR3, LAMTOR1, UBR4, RAB44, CHRNB4, MMP24, FPR2, CDC50A, KCNAB2, HGSNAT, SNAP25, CD47,
BST1, DNAJC5, MCEMP1, CD33, RAP1A, TOM1, SLC15A4, SLC2A5, RAB37, STK10, DEGS1, TNFRSF1B, MOSPD2, TMBIM1, ITGAM, CD93, SNAP23, ORMDL3, ANO6, ADAM10, CKAP4, GPR84, TSPAN14, CEACAM3, CLEC4D,
C3AR1, CD53, AGPAT2, PGRMC1, CLEC5A, CMTM6, CEACAM1, MLEC, CLU, TARM1, MS4A3, VAMP8, CEACAM8, SLCO4C1, PLD1, PLAUR, RAP2B, AP1M1, ITGB2, VAMP1, CYBA, SLC2A3, FCAR, PTPRB, TMC6,
P2RX1, ATP11A, ATP8A1, HVCN1, DGAT1, CD36, ATP8B4, CYBB, ITGAL, ALDH3B1, OLR1, ADAM8, SCAMP1, CD177, STOM, ATP6V1D
